Organism: Homo sapiens
Source: Harmonizome dataset GO Biological Process Annotations 2015
Set type: biological process

Genes (77):
PAK1IP1, SMAD4, EPHB2, LRP6, WDPCP, COL11A2, HAND2, FRAS1, SGPL1, MSX1, MSC, WNT9B, TGFBR3, FOXF2, SMAD2, SKI, WNT11, BCOR, WNT8A, IFT172, INSIG1, WFIKKN2, OSR1, DLX6, SNAI1,
TCF21, DHRS3, DLX5, GABRB3, LEF1, ACVR2B, OSR2, ASPH, VAX1, EPHB3, IFT88, TBX3, ALX1, CHD7, TGFBR1, INHBA, WNT7A, GDF11, PYGO2, MEF2C, WFIKKN1, TFAP2A, MEN1, BMPR1A, WNT5A,
PDGFRA, SHH, PRRX1, MEOX2, PLEKHA1, TWIST1, GAS1, ANP32B, SATB2, PRDM16, CSRNP1, TGFB3, BNC2, TIPARP, BBS7, SNAI2, TBX2, ARID5B, INSIG2, ALX4, TGFBR2, SUMO1, COL2A1, PKDCC, WNT3A,
GLI3, NPRL3

Gene list: palate development
The biological process whose specific outcome is the progression of the palate from an initial condition to its mature state. This process begins with the formation of the structure and ends with the mature structure. The palate is the partition that separates the nasal and oral cavities. (Gene Ontology, GO_0060021)
Link: http://amigo.geneontology.org/amigo/term/GO:0060021
